Organism: Saccharomyces cerevisiae S288C
Source: Saccharomyces Genome Database phenotype annotations

Genes whose perturbation gives this phenotype (1):
- EFT2 (elongation factor 2): reduction of function, classical genetics PMID:33355653

Phenotype: resistance to chemicals: absent (hygromycin B)
Parent terms: is a resistance to chemicals: absent
